Organism: Drosophila melanogaster
Source: Alliance of Genome Resources disease annotations
Evidence codes: IEA electronic annotation

Associated genes (2):
- SA1 (Stromalin 1): implicated via orthology, IEA based on STAG3 (Hsa)
- SA2 (Stromalin 2): implicated via orthology, IEA based on STAG3 (Hsa)

Disease: spermatogenic failure 61
A spermatogenic failure that is characterized by male infertility due to nonobstructive azoospermia with complete meiotic arrest at the primary spermatocyte stage that has material basis in homozygous or compound heterozygous mutation in the STAG3 gene on chromosome 7q22.1.
Identifier: DOID:0112350
Synonyms: SPGF61
Parent terms: is a autosomal recessive disease; is a spermatogenic failure; is a azoospermia
